# TG(18:1(11Z)/18:3(6Z,9Z,12Z)/18:3(9Z,12Z,15Z))

Organism: Homo sapiens
Source: Harmonizome dataset HMDB Metabolites of Enzymes
Set type: metabolite
Association: protein-metabolite associations by manual literature curation
Measurement: association by literature curation

Genes (34):
APOA1, APOA4, APOA5, APOB, APOC3, APOE, CD36, CEL, CES1, CETP, CPT1A, CPT1B, CPT2, DGAT1, DGAT2, LIPA, LIPC, LIPE, LIPF, LIPG, LPL, MGLL, MOGAT1, MOGAT2, MOGAT3,
MTTP, P4HB, PLB1, PNLIP, PNLIPRP1, PNLIPRP2, PNPLA3, PNPLA4, SLC27A1

Link: http://www.hmdb.ca/metabolites/HMDB49422
